Term: thyroid gland
Species: Sus scrofa
Database: TISSUES (Jensen lab), knowledge channel; confidence from 1 to 5
Description: A two-lobed endocrine gland found in all vertebrates, located in front of and on either side of the trachea in humans, and producing various hormones, such as triiodothyronine and calcitonin.
Identifier: BTO:0001379
Parent terms: is a endocrine gland; part of throat
Aspect: BrendaTissueOBO

Genes annotated directly: confidence 4, UniProtKB-RC (5):
- DUOX1 (dual oxidase 1)
- DUOX2 (dual oxidase 2)
- IYD (iodotyrosine deiodinase)
- TG (thyroglobulin)
- TSHR (thyroid stimulating hormone receptor)
